# hsa-miR-520c-5p

Organism: Homo sapiens
Source: Harmonizome dataset TargetScan Predicted Conserved microRNA Targets
Set type: microRNA
Association: target gene-microRNA associations predicted using conserved miRNA seed sequences
Measurement: association by computational motif search

Genes (232):
DMRT3, HOXB9, ADGRB3, CCDC91, TAB1, EWSR1, CLK4, HOXB3, PHF21A, MAP2K4, CCDC141, MFAP5, SLC13A3, KCTD14, HMGN1, CYLD, SLC25A33, NR3C1, FLT3, GNA12, USP8, ZSWIM6, CIB4, KCNV2, HMGB3,
CBX4, ARL2BP, MBLAC2, PRKAR1A, ZNRD2, PTDSS1, OSBPL6, SHB, RB1CC1, IL13RA1, CALM1, ZFYVE1, ECM2, CBX8, BEND4, PELI2, RBM41, HNRNPC, TNFRSF19, GTF3C2, OCIAD1, MIPOL1, SLC33A1, NPL, EMC8,
KCNIP2, TBC1D8B, HSP90AA1, DNAJC21, HIPK1, ANTXR1, SLMAP, WDR4, PIRT, TBR1, JPH4, SLC17A7, SEMA3E, PRMT2, GPAT4, BTRC, EGLN3, SLC1A2, SGCB, GIPC3, SS18, BRINP3, ZNF322, IMPACT, GLRA4,
SORCS1, ST6GAL2, MFRP, PCYT1B, CREBRF, UST, NRIP3, ARID4A, CCND1, CS, ZFP36L1, KCNH1, FMO2, DIRAS1, GRIK3, BCL6B, INSM2, DIRAS2, DDX21, SH3GLB1, NMT2, KLF15, ENY2, BRPF3, CELF2,
CR1, FBXL7, TEAD1, PTPRN, H3-3B, TENM4, TJAP1, RAB9A, SMU1, ZC3H7B, SULF1, ZCCHC2, FICD, SMAD2, LRRC2, KMT2A, RORA, BPTF, ZNF654, RBM14, ATP1B3, UGDH, PRRC2C, CELF1, PPP2R1A,
PTGER3, AFF1, NDFIP1, SPATA6, SP3, TULP4, MEF2D, LRP11, GRM5, TERF2IP, PAK4, NANOS1, SMC1A, PAFAH1B1, SLAIN2, UBE2QL1, CCNL2, PNMA8A, ZKSCAN5, KCNQ3, CDH8, SYT12, C1QTNF6, AKAP12, CCNK,
SOX5, ST8SIA1, ZNF275, NAP1L4, MSRB3, ADARB1, KCNJ14, DDIT4, TBL1X, GRSF1, APPBP2, UNC13C, RANBP17, EIF5A2, CHGA, METTL4, LSMEM2, COL5A2, PIK3AP1, SMAD4, SSTR2, MYO6, WTAP, LSM8, TET3,
UNC5C, NMNAT2, LRRC19, PTGS1, VAT1L, IFT140, CACNA1C, MARCHF5, KBTBD11, CYBRD1, PIK3CD, BCL11A, TXLNG, KLF12, GATAD1, SLC31A1, ZNF48, ZNF518B, ARNT2, TOMM40L, NFE2L1, COL19A1, USP47, INO80D, AK4,
CCDC50, TFDP2, SNX1, RUNX1T1, AGPS, ZNHIT6, TRMT9B, HIPK2, RD3, LPP, SHANK2, ZXDC, BCL2L2, ZKSCAN2, DCAF10, SIK2, SLC9A8, STRN, HIF3A, CREB1, ACVR1C, KPNA1, IL21R, DUSP4, NPTX1,
ZC3H12B, ARHGEF37, PRELP, AQP2, ZNF704, MLEC, KSR2

Link: http://www.targetscan.org/cgi-bin/targetscan/vert_70/targetscan.cgi?mirg=hsa-miR-520c-5p
